heart morphogenesis
Xenopus laevis, Gene Ontology annotations

The developmental process in which the heart is generated and organized. The heart is a hollow, muscular organ, which, by contracting rhythmically, keeps up the circulation of the blood.

Identifier: GO:0003007
Parent terms: is a animal organ morphogenesis; part of heart development
Child terms with annotated genes: embryonic heart tube morphogenesis (3); cardiac chamber morphogenesis (2); growth involved in heart morphogenesis (1); heart rudiment morphogenesis (1); cardiac muscle tissue morphogenesis (1); cardiac epithelial to mesenchymal transition (2); heart formation (1)
Aspect: biological process
Evidence codes: IEA electronic annotation; IMP mutant phenotype; ISA sequence alignment

Genes annotated directly (2):
- wnt11.S (Wnt family member 11 S homeolog): acts upstream of or within, IMP PMID:15708567
- fkbp1a.L (FKBP prolyl isomerase 1A L homeolog): acts upstream of or within, ISA PMID:11341768

Genes annotated directly: acts upstream of or within, IEA (5):
fat4.S, notch3.L, dchs1.S, fat4.L, nrg1.L

Further genes annotated to more specific terms (7):
- adprhl1.S (ADP-ribosylhydrolase like 1 S homeolog)
- setdb2.S (SET domain bifurcated 2 S homeolog)
- olfm1.S (olfactomedin 1 S homeolog)
- wnt11b.L (wingless-type MMTV integration site family, member 11B L homeolog)
- foxn4.S (forkhead box N4 S homeolog)
- wnt6.S (Wnt family member 6 S homeolog)
- has2.S (hyaluronan synthase 2 S homeolog)
